U2AF complex
Danio rerio, Gene Ontology annotations

A heterodimeric protein complex consisting of conserved large and small U2AF subunits that contributes to spliceosomal RNA splicing by binding to consensus sequences at the 3' splice site. U2AF is required to stabilize the association of the U2 snRNP with the branch point.

Identifier: GO:0089701
Synonyms: U2 accessory factor; U2AF
Parent terms: is a nuclear protein-containing complex
Aspect: cellular component
Evidence codes: IBA biological aspect of ancestor; IEA electronic annotation

Genes annotated directly (2):
- u2af2a (U2 small nuclear RNA auxiliary factor 2a): part of, IBA
- zrsr2 (zinc finger (CCCH type), RNA-binding motif and serine/arginine rich 2): part of, IEA
